Organism: Homo sapiens
Source: miEAA, NPInter precursor

microRNAs (2):
hsa-mir-181c, hsa-mir-181d

microRNA set: NONHSAG044429
